# USF2 (upstream transcription factor 2, c-fos interacting) (part 5 of 7)

Organism: Homo sapiens
Source: GTRD 20.06
Method: at least one ChIP-seq meta-cluster of the factor in the promoter, -1000 to +100 bp from the transcription start site

Bound genes, continued:
MRPS30-DT, ENSG00000256035, GTF2IRD1P1, DONSON, RNPC3, IFNLR1, SLTM, SLC25A40, ADSL, GNPTAB, NFU1, PFN2, ENSG00000229020, ZNF441, AC002470.1, HIPK1, LINC01694, AL020997.2, SIX4, SNORD58B, NOP35P1, ENSG00000261459, AC121338.2, CADM4, ENSG00000260924,
CLOCK, ENSG00000203363, ENSG00000216331, EOLA1-DT, ATAD2, COMMD7, POGLUT3, LOC105371083, LINC02112, AC114271.1, ME1, COX6B1P6, OLIG1, CCDC120, GDAP1L1, PFKM, HIRIP3, ENSG00000235058, GLS2, WBP4, ACAT1, GNPDA1, ENSG00000272916, RIN1, SCFD2,
HS6ST3, SREBF2, TBX4, CPEB2-DT, LARS1, GRAP2, ENSG00000233825, RNVU1-2A, RNU6-1055P, ENSG00000283234, CCNA2, ENSG00000269181, IL20RB, HIF1A-AS3, ENTR1, NME7, BTNL12P, RPS6, UBE2B, A2M-AS1, SYNE1, ENSG00000269954, ACTL6A, LGALS4, USPL1,
ENSG00000277324, TLE6, ZNF777, SASH1, F3, CITED4, SNORD26, AC015849.2, CHMP1A, CTCF, TFAP4, DUSP4, NRF1, RPS9, STK32C, MTUS1, HOXC-AS1, SLC8A2, ENSG00000213904, TMEM51, ENSG00000260403, AL354919.1, POTEF, SRRM1, ATPAF1,
APOOL, UBALD1, S1PR4, FCSK, TMEM229B, NRSN2, AC106739.1, ENSG00000265008, BUB1, ZNF557, CNP, CCDC7, E2F4, AGBL3, CAMKV, MIR7-3, SERHL2, ANKRD18B, AKAP1, ENSG00000244627, LOC124903629, BTN2A1, AL008635.1, TDRD5, PKN1,
ETAA1, RNF41, ACAD9, EFR3B, AC010735.2, MON1B, DKK3, FAM227B, RN7SL692P, SNPH, SEPTIN3, EPB41L1, HOXC9, KNTC1, MIR190B, NUDT13, ENSG00000280089, ENSG00000273004, AL157413.1, RNA5SP63, AL160313.1, ENSG00000280755, ENSG00000253186, EFNB1, ENSG00000239443,
SCX, LINC02381, ZNF236-DT, ETFA, BCL2L2, LINC02633, AL008721.2, MORC3, DOCK4, PSMD1, DCLRE1B, USF3, CD99P1, YAP1, HOXD1, C4BPA, H2AC7, PPP1R13L, FAF1, ENSG00000233487, FAM162A, ZNF749, ENSG00000228791, AL353803.2, TARS2,
ENSG00000279744, RPL24, PRMT5-DT, OSTC, MIR5588, AC097639.1, ZNF382, ENSG00000234193, MRPL34, AP2A1, SNRNP25, TERF2, LZIC, FBXO21, DCXR, LINC00881, UGDH, PROSER1, TRAPPC2, CYP2D6, ANP32B, SNHG3, AC022201.2, MICU1, TMEM63B,
PHF21A, ZEB2-AS1, NFKBIE, BTBD6, RESF1, LOC124901619, HNRNPH1, RHOC, LINC00658, LRRC34, ENSG00000260657, ARHGAP27, HAMP, TFF1, TIMM9, RAP1GAP, SUMO3, DIPK1B, ENSG00000271086, DHH-AS1, AP003392.4, ZNF606-AS1, NT5C2, ABHD14A-ACY1, RPL41,
FZD4-DT, TSC22D2, CCT7, ZNF274, PNO1, SPCS3, SMARCA5, FICD, PENK-AS1, LINC02236, LOC105372988, PLCXD1, H2BC26, CDK9, CWF19L1, FLT3, C2orf92, HLA-C, ZNF236, CMBL, STRIP2, DYNC2LI1, AC116609.2, SDF4, FAH,
BASP1, STX18, SBF2, ENSG00000213711, H3C10, BMS1, CLIC2, C19orf73, C8orf74, EIF2AK4, AGFG1, RNU6-666P, VAC14-AS1, MEIS1-AS2, ZSWIM7, ZSCAN2, CDR2-DT, EFHD2, PCED1CP, DNAJC8, ANK1, SLFN5, LIN28B, MAPK6, FAM86EP,
METTL13, RASGEF1B, TMBIM1, ENSG00000271784, RETREG2, KCNC2, AC080013.5, AC063923.2, AC105137.2, ZACN, DUSP8, HOOK1, GNAL, POLR3GL, ABCB4, ENSG00000251604, ENSG00000258777, PLEKHA4, PLA2G4E-AS1, ARL2BP, BICRAL, TSPAN17, NBPF3, VILL, FCRL2,
LINC01816, FBXO24, AC008738.2, AP3M2, SYS1, AC110769.2, ZSWIM8, STX16, R3HDML, HOOK2, ELOVL4, NMD3, SLC39A11, ENSG00000234571, DCP2, TBC1D8-AS1, VAMP7, NAA35, RNVU1-31, NPPB, ARMCX3, ZNF572, AC012358.3, RPS10-NUDT3, ENSG00000182109,
LOC105375875, NAPRT, CCNJ, TCAF1, CD55, GSDMD, SNX13, CA9, MIR620, NTNG2, NDUFV1, PLB1, MFSD12, RUNDC3B, DHX30, STAMBPL1, ENSG00000279040, DRC7, FBXO5, ANKEF1, SMCO4, SLC22A10, AMPD3, PFKFB4, ENSG00000273084,
TNS3, NR6A1, GMEB1, TVP23A, TXNRD2, RNU2-56P, FRMD4B, CEROX1, VPS41, ENSG00000204188, PPP2R5E, AC008121.2, MIR3945, CD63-AS1, ATP11B, KC877392.1, MDH1B, ENSG00000263798, FAM219A, NTPCR, SLC51B, SPTBN1, CTNNA1, SNRNP40, TRIP6,
CYTH2, MT-TS2, ENSG00000272410, ARHGAP15, PLPPR2, PATZ1, CXADR, RNF144B, LINC02709, AC005786.2, ENSG00000278993, TMEM182, PLEKHA8P1, MOGAT3, ARIH2, CLEC4OP, FOXP2, C5orf22, NKAPP1, ENSG00000261595, ECI2, CEP19, ENSG00000175170, NOL10, BRAF,
HAND2-AS1, SNRPE, SAXO3, FRMD8, AC087190.2, EFHC1, DMKN, SHLD1, RRP36, RNU6-1013P, TNKS, PPP1R14B-AS1, COG6, HYCC2, JAML, PAFAH1B3, R3HDM2, SLF1, HSPA2-AS1, SECISBP2, KYAT1, ENSG00000197182, RNA5SP324, HMCN1, AC009303.3,
PIAS3, DHX33, SENP8, SRM, FAM227A, NRIP1, PTRH2, LCE1E, ENSG00000236318, ENSG00000248092, PLXNB1, ZNF79, ENSG00000258689, AC097505.1, MSH6, ENSG00000227946, MIR4258, HAS1, SPRYD7, MTHFD2L, LETM2, ZNF613, DPY19L2, SCARF1, ZSWIM1,
UNK, REL, CRYBG2, SLC18B1, APIP, HARS1, NOSIP, WDR48, ENSG00000272693, HOMER3, LPAR1, TAF5L, DENR, RAB5A, ZDHHC8BP, CCDC90B, NRBF2, SMTNL2, AQP7, ZNF223, MGAT4B, EFNA4, HOTAIRM1, ENSG00000260650, MIR6075,
THAP9-AS1, SPAST, EN1, FIRRE, ACIN1, OXR1, IPO4, ARHGEF7, LINC02473, ENSG00000256073, ENSG00000252139, ENSG00000275395, SH3TC1, AF129408.1, ERLIN1, CD22, RCC1, ATP6V1G1, ENSG00000227515, ENSG00000181741, ENSG00000256407, MSRB1, CYP1B1, GPATCH4, NRDE2,
ABCC5-AS1, C10orf90, ENSG00000267299, SRGAP2C, SDCBP2-AS1, NUDT5, TNFRSF4, AC091564.5, SAP18, AL360091.2, JAM3, SMAD5, HNRNPU, CFAP418, HSPA9, HOMEZ, ZNF787, ENSG00000227014, ADGRE3, ENSG00000259066, GPR180, DDX21, YOD1, GALNT12, SNORD110,
MEDAG, ENSG00000228750, TRIM10, ATP5PO, MIR100HG, MAPKAPK2, MLH3, PRICKLE3, PITPNM3, TIMM13, PIN1, MED12, METRNL, FAM222B, SEMA7A, KLHL7, AC084082.1, FAM167A, PJVK, ENSG00000266978, ENSG00000264538, TAF11, OR5BC1P, PRORP, ZNF585B,
COPS5, CATSPERG, QARS1, PGAM2, TMPO-AS1, CCNDBP1, INTS11, SASS6, TRIM14, ENSG00000248949, MIR3678, B3GNT3, ENSG00000253395, ENSG00000247699, KRT80, FBXL5, SPAG5, DEGS1, RNVU1-19, TAF1A, AC025165.5, ITPR3, DCTN3, ZBTB17, RNF6,
BBS1, DNAH2, PAAF1, APMAP, FSCN1, DTL, WIPI2, GTF2H4, SNRPG, TNFRSF11A, HTD2, RP9, AL121890.4, ERCC5, LOC124904686, CROT, KIF15, FBXL6, IQGAP1, AC243585.2, MYMK, GPALPP1, ENSG00000225746, LOC105372143, XRN1,
ENSG00000267166, DPAGT1, ENSG00000225978, GSTP1, GKAP1, WDR35, FER1L6-AS1, AIMP1, ROM1, RHPN1-AS1, ISG20, MYOM2, POLR1G, LAMTOR2, FAM78B, CHCHD3, SNTB1, MT-TN, SAP30L-AS1, MARCHF6-DT, ENSG00000280198, CDAN1, CYP1A1, BCL2L11, ABRAXAS1,
MAP2K4P1, NUF2, MIR3659HG, TOR1A, CD63, LBX2, CREBZF, SASH3, ZBTB43, SRPK2, ZHX1-C8orf76, ENSG00000253410, ENSG00000283189, RELB, TSFM, ENSG00000230813, SGIP1, DLG4, RP9P, IDH2, ENSG00000270244, AL353651.1, HIGD1A, ENSG00000257355, HOGA1,
JUNB, ACBD3, ZNF33B, MIR5189, PELATON, DNAJC27, ENSG00000258101, SPRED2, DBI, MAP7D1, ENSG00000254966, ZNF497, PRKN, ENSG00000225975, ENSG00000105889, NR1D2, KCNK4-CATSPERZ, HIP1, TMEM266-AS1, KLHL25, ILKAP, RBM17, ZNF33A, WAC, ENSG00000260565,
SLC26A1, ZNF675, ZFTA, STARD10, ZNF436-AS1, ZNF621, TCAM1P, ENSG00000212127, DNASE1L1, ANKHD1, ENSG00000245059, ENSG00000280351, LINC01732, RAI14, LSS, ZFAND4, ENSG00000267737, SS18L1, GNL3, ENSG00000257221, C15orf62, MIR6865, PELP1-DT, FGFR1OP2, ZNF667-AS1,
ENSG00000279781, VDAC3, MT-TP, MIR134, OSBPL3, ZNF224, AUP1, LRP3, HDHD5, TAF1C, LOC124901449, RHOV, ATG4C, SP4, THEM4, SSR3, RSU1, JMJD8, ENSG00000260526, CAV1, TMPPE, TRIM4, TCAIM, ENSG00000260233, ZNF566-AS1,
UTS2R, BCR, KMT5A, ZFP82, KRT18P26, F11-AS1, ENSG00000276418, HSPA8, ZNF92, ASTE1, ENSG00000260443, ZNF623, CYP20A1, ABTB1, TIAM1, MPDU1-AS1, ADAMTS19, AL109811.4, CUEDC1, AC090607.5, NKAP, TLR3, TUBB3, NME2, ATP5PF,
RIBC2, TBL3, C2CD5, UBE2J2, ZNF143, CATSPER2P1, CYB5D2, LRBA, FGFR3, IRF1, PHACTR4, LDB3, PPME1, AC090044.1, LINC02356, HEYL, EARS2, ENSG00000236790, SH3BP1, PWWP2A, PODXL2, FLAD1, LINC01336, GCC1, GLIPR1L2,
AC097358.2, AC025766.1, CDKN2D, ENSG00000249494, PPP4R3B, METAP1, CNOT10, C17orf114, ANKRD9, LPGAT1, NGEF, KIF5A, UBE2L5, IP6K2, CLEC4D, SETX, ENSG00000235763, FAM217B, MVP, EIF2B2, LMX1B-DT, HEXB, PAEP, GOLM2, NDUFAF2,
PPP1R14B, TRIM28, AC009163.7, AC108025.1, MIR4637, ENSG00000240790, TMEM106A, NKIRAS1, LNCOG, ZNF850, ZNF395, RN7SL160P, TP53INP2, HSF4, ZRANB3, KDM6A, NCOR1, C17orf75, SOAT1, RBMX, CLDN19, TAOK2, RNU6-859P, RND1, NFKB1,
PCCB, PDK1, GIT1, COL1A2, KDM5C, HBQ1, ZNF83, RNF216-IT1, BCORL1, PIKFYVE, CDKN2B, PDZK1IP1, CCDC154, TRAPPC6A, BLM, QSOX1, TOB1, ENSG00000261485, PLEKHA3, AC124283.1, RGS1, PLCH1, EIPR1, ZNF529, MADD-AS1,
AP001437.1, GRB2, RGS14, EIF3L, RASGRP3, STAB1, FDX1, TYSND1, ENSG00000258655, POLK, AL365295.1, AC063976.1, SLC1A3-AS1, SNORD45C, ENSG00000216721, WWC2-AS2, MRPL9, TPX2, PSMD13, CPSF2, RAB39A, RNU6-1219P, TMEM243, DDX3X, SNORD48,
ATF6-DT, CRYAB, GON7, SPIB, ZNF687-AS1, GPRIN1, DPY30, CLCN4, GDF15, UNC13A, RNU1-38P, HLA-F-AS1, AARSD1, ZBED11, CEMP1, FRMD6, AL358472.4, ODAD4, RTN4R, GRK5, PCGF5, PSG6, MYH9-DT, ENSG00000257718, EZHIP,
SLC25A26, AC025287.2, SBNO1, WNT11, FBXO45, ASB1, PRPF31, ANKRD62, MRPL41, SNHG11, DCTN2, ENSG00000258728, TOMM6, MIR8070, BCL2L13, NBR2, LINC02139, SRA1, S100A5, LOC124906209, LYRM1, CD44, LOC105379327, SLC9A3-OT1, DHTKD1,
AC090360.1, MIR26A1, RRAGC, AC021016.3, SLC16A3, PLBD1, MTIF3, MIR3178, KANTR, FLOT2, AC069307.1, MVK, CATSPERB, TTC1, NTMT1, EIF2AK1P1, DDHD1, MANF, B3GALNT2, AMOTL1, MTMR14, SPRYD3, AC243965.2, ITIH2, ENSG00000275386,
PIGG, MIR4526, RN7SL833P, RPAP2, UBL3, C1QTNF1, PGRMC2, PTK6, CACNA1I, LINC02733, HIC1, RADX, P2RX7, GNB1, FBXO30, CFAP61, RSRC2, LINC00662, ACTG1P25, TSNAXIP1, CDC34, ENSG00000272617, BRWD3, PDS5A, TYW1B,
DNAJC25, JDP2, STRA6, PDGFA-DT, GEMIN7, ZKSCAN7, NIFK, ENSG00000223624, NHS, LSM8, ENSG00000260285, SLC22A31, MDGA1, TZMP1, XBP1, CHRNA7, PPARG, CEP250, MST1R, U7, EEF2K, IQCN, TRMT9B, IFT80, ENSG00000234535,
AL161645.1, CSF1R, TMEM232, RIC8A, ULK2, TTC12, LINC01480, IFNAR1, TYRO3, HDGFL3, P4HA3, LINC02408, C1RL-AS1, CFL1, EVI5L, MARK3, IFITM1, PTGR3, TMEM179B, LMBRD1, C7orf57, ENSG00000269145, AL139317.3, AC105219.2, AC051619.4,
SIKE1, MYL12-AS1, LPP, GSKIP, AC132872.3, PTCD2, HOXB6, AL157387.1, ENSG00000231086, FBXL2, RAP2A, IL12RB1, C10orf53, ENSG00000257327, TMEM30A-DT, KATNAL1, CFAP52, PSMG2, AC063919.1, YLPM1, CSHL1, NEDD4, SLC25A18, ARHGAP5, RBM6,
NAB1, AL162171.1, TESMIN, PHF20, AC138466.1, ABR, FAM131C, NUDT17, UCK1, FZD8, ZNF446, AOX1, RAB11B-AS1, MPHOSPH9, CLIC1, ENSG00000260519, ROBO2, MMP11, ZNF765, MARCHF5, ENSG00000280163, NEUROG1, DCUN1D4, PKIG, KIFBP,
CYP4F2, CEP126, AC011462.4, ENSG00000267191, HNRNPD, RNF115, ERFE, RNMT, CCDC194, NPL, PAH, ENSG00000231533, AP001432.1, LSM4, HDAC1, AL033528.2, ENSG00000248993, LAP3, AC026124.2, TBC1D10B, HIF1A, H2AX, LINC01164, ACD, LOC100420066,
PPEF1, TRAF2, TRMT2A, CRHR1, MAP1S, AP002478.2, ENSG00000277922, SLC9A5, CCDC150, PRKAA1, NUDT2, RASGRF1, CAMK2A, ENSG00000279086, ALKBH1, USP1, LOC124900372, PRPF4, ATP6V0E2-AS1, GPX4, ENSG00000283411, PCID2, GCDH, AL132857.1, KBTBD4,
PRKG2, PSMC5, COL6A1, DFFB, TNFRSF10B, TUBB2A, PYCR2, H4C3, SPEN, LOC124903098, SYTL4, ZFP36, LTBR, AL133268.3, THBS4-AS1, DRG2, TRIM27, SNAPC1, COL4A1, CMIP, BEX3, TRIT1, DOP1A, ENSG00000248925, SLC40A1,
AMMECR1, PPIF, PLAAT1, THEM6, ZNF473-AS1, ENSG00000231728, PTPRH, SNX9, ENSG00000198454, REEP2, CD99L2, SLC35E3, OAF, SRXN1, SLC35D1, ENSG00000254552, MZT2B, INPP5E, IL10RB, ENSG00000269038, GLDC, PMF1-BGLAP, COX7C, MTMR2, MYNN,
ENSG00000231154, ETFB, SYT12, SLC38A4-AS1, FRS3, ENSG00000250247, PYCR1, HAS3, TAF9, IFRD1, AFMID, DYNLRB2, C1QTNF9B, ZNF799, WARS2, PGM3, LINC02181, IFT88, MESD, ZKSCAN3, ALKBH8, LINC00113, LINC00609, ERI2, ENSG00000282527,
SMDT1, RPL7AP79, HLA-DQB1, ENSG00000163602, ENSG00000186301, AC006027.1, ECI2-DT, TRAK1, SEPTIN7P2, RNASEH1-DT, STX18P1, ENSG00000279491, LAMTOR1, ZNF416, SPART, MYL12A, SYT14, MSI1, TNFRSF13C, WDR44, ENSG00000239793, ITGB5, NR2C1, LOC105369329, FUCA1,
ENSG00000274114, THAP2, Z98752.4, SESN1, FNTA, MEAF6, RNA5SP40, PIGP, SYNE4, STAM, HAUS3, SLC7A6OS, AC116158.2, LNCMB1, AP003717.1, ENSG00000283511, MYL11, ABCC2, PREX1, ENSG00000255992, SNRPA1, AL359317.1, LINC00957, USP49, DCAF6,
DNAJC12, PCNA, IFT140, KANK2, KCTD14, AL355994.3, MCUR1, CFAP74, NMRAL1, TCF15, ATF7IP2, STX1B, CYREN, PHLPP2, KIF17, RPS15AP1, LINC00471, ATXN7L2, GINS1, ENSG00000279753, ARHGAP33, LRFN2, DSTYK, LOC124902769, MTFR2,
TPSP2, MYO18B, ACACA, ITFG2, ISG15, PCDHGB6, NME1-NME2, C1orf21-DT, PARN, SLC19A1, TRG-AS1, RNF185, SLC35G1, AC003092.1, MARCHF10, SMPDL3B, CCDC167, ACKR2, DCAF13, RPS6KL1, MAEA, PHF6, RPL22L1, INAFM1, APOL2,
ANKZF1, ENSG00000256377, VCPIP1, PSMD8, MIR1289-1, MTX2, PHYHIP, TRIM59, ENSG00000244879, SCAMP2, RIF1, MGA, EPB41L4B, PEX10, RNF213, AP003354.2, AC016907.2, AC020931.1, PKP4, GIRGL, EEF2KMT, IFNGR2, SYP, POU6F1, IKBKB-DT,
AL357033.3, LARS2, NMT1, ZNF670-ZNF695, TEX22, MARCHF7, BPNT2, ELMOD2, SNORA73A, TBPL1, ENSG00000268186, IFT57, MINDY4, THEMIS2, FH, COPS7B, FHIP1A-DT, ENSG00000270607, HSD17B2, UBXN11, MIR638, SEC11A, DNAJA2, TAF3, GNAT1,
AC130710.1, SMUG1, TRDV3, MAS1L, FAM228A, MED23, KLC2, TMEM208, ENSG00000200084, PFDN1, CFAP144, NT5M, LOC105372321, PALD1, ICAM5, LINC02843, ENSG00000262691, RPS29, ENSG00000256148, NMNAT1, GPN3, RUNDC3A, STAG3L4, ARAP3, RSAD2,
C2CD2L, PFKL, ATRN, OGDH, EXD1, ETV4, DNAJB5, PRKCA, ENSG00000256966, ENSG00000229172, MORF4L1, EGFL8, AC092162.2, ENSG00000145979, DUOX2, ANAPC16, CAMSAP1, ADAM8, ANKRD53, RND3, ENSG00000180071, LOXL3, AC003986.3, ENSG00000231584, HOXA2,
LOC124900193, ENSG00000271278, GFRA2, LOC107984948, PDCD1, CEP41, CCL5, NXPE3, PLCB3, COPB1, LOC105369147, ENSG00000226942, RARS1, PDXDC2P, ZGPAT, PREPL, RARA, AZIN2, GABPA, ENSG00000176289, CXCL3, GPR183, HUWE1, HSPA1L, ERVK3-1,
CASP2, DCXR-DT, SCUBE1-AS1, FAM78A, ST6GAL1, MAP2K6, REXO1, DIAPH1, SUPT16H, KIF18B, TTC9-DT, ANKRD33B, WDR19, ANG, AP004609.3, CNTLN, H2BC8, RNF145, AC007250.1, MIR3150BHG, CALU, KCNAB2, AC242988.1, PRPF40A, KANSL1-AS1,
ING5, PSME1, PCNX4, RHBDD2, CTH, INPP4A, AKAP5, IFI27, UROS, MCAT, MIR657, AGPAT2, TMED10, INTS5, BCAS4, SMARCC2, MIR3681HG, AC011468.5, FARP1, AC016526.4, ENSG00000274777, RFC1, YTHDF3, CD274, ENSG00000266950,
WDR6, ANKRD44, CWC25, ASB6, ZMAT2, LHFPL2, AL445685.1, DNAJC3, ZNF530, ENSG00000279048, CRAT, PUS7L, ELOF1, ZNF212, ENSG00000237775, AKIRIN1, FAM151B, RPS2P50, HJURP, SCN5A, ENSG00000235910, FBN2, TRABD2B, CNPY2, ENSG00000229862,
PPP3CA-DT, KLHL27, RAB7A, ENSG00000268750, MRPL14, AC051619.8, ETS1, RN7SL563P, TSPAN32, RAB3GAP2, TRAF6, TEC, IQUB, DRG1, TINAGL1, FAM50B, OR2V2, TRAK2, SPRTN, TLE4, CHP1, ENSG00000271335, COL9A3, SLC5A6, GALNS,
NOP14, PRKCQ-AS1, PCDHAC2, ATP2A1-AS1, H2AC10P, SOX11, C6orf141, HBM, DISC1, UBE2R2, ENSG00000223419, ENSG00000233483, ENSG00000224128, YY1AP1, EHBP1-AS1, RNF181, THOC7, KIF13B, ZNF598, LINC00853, METTL25B, USP45, PBDC1, CMC1, VPS26A,
ARF6, TIGD2, KDELR1, TAF10, CEP76, TFDP1, GALNTL6, SEC61A1, CCT6B, ENSG00000270605, ENSG00000280247, ZFYVE27, SNORD118, MIA2-AS1, TTYH2, CEP350, ENSG00000205424, ZBTB10, MRPL49, ARHGEF26, ENSG00000234026, MPPED2, LAMA3, DMGDH, FAM184A,
S100A10, CLINT1, SKP1P4, MTR, CSE1L, ENSG00000111780, SLC25A23, AC140118.1, ENSG00000270069, HTATSF1, SGCA, AC073263.2, MPV17L, HGFAC, MIB2, FKBP2, MIR4767, C1orf220, AL138995.1, CIMAP1C, GAD1, UBE2F-SCLY, BTG3-AS1, AC005379.1, KLF3,
PPP1R13B, SMAD3-AS1, IDE, ORC1, PSMD7-DT, AGPS, TGFB3, JMJD4, AC126773.6, RAET1K, ZNF2, ENSG00000236008, PPIEL, RMP64, PIGW, PLEKHJ1, MRS2, OLFM2, ENSG00000064489, NDUFS2, PDXK, GAS6, WDR54, AC121338.1, SUMF2,
PAPLN, KLHL12, CDH1, SYNGR4, AC103691.2, CSRNP3, ENSG00000225521, KLKP1, CPT1A, CETN3, RNF8, CFDP1, DLD, AC005696.1, RRP7A, IPMK, TTC21B, LHFPL3-AS1, P3H2, ENSG00000272476, FAM168A, SHANK1, ZNF8-DT, TPTE, PTP4A3,
AFG3L1P, AL023803.3, CRCP, AC108142.1, IVNS1ABP, ZNF662, SFSWAP, CLCN3, AC069209.1, IDH3B, SNHG5, IRF7, ZC4H2, ENSG00000225446, RBM4, ENOSF1, RPL6, DDHD2, DAB1, RECK, GDA, ZNF724, SPRY1, AC106037.3, RNU6-2,
STC2, AIRE, MRPL18, RIOX1, AL445645.1, KCTD1, SLC60A2-DT, SNU13, ENSG00000260806, LRRC8C-DT, ELF2, ZC3HAV1L, MAGED2, SAP30BP-AS1, RNASEL, MARCHF4, VASH2, PRELID3BP5, PPRC1, CASTOR1, EXOG, KPNA3, TBKBP1, HFM1, MRPL58,
SRRM2, LINC01711, SLC9A8, AP005273.1, LOC730668, HOXA4, DVL2, AC006159.1, SBF1, SLC9D1, DTNB, MIR548AQ, ZNF710, RHCE, MIR1245B, TTYH3, ENSG00000279691, ANXA5, BMS1P4, LHX4, TAF9B, PTPN22, AC069213.1, LINC01115, SLC38A7,
ENSG00000258623, GSDMC, TAOK3, ENSG00000248397, HSD3B7, BAIAP2-DT, TMEM237, CNTN2, NBPF1, UBE2O, LGALSL, SUGP2, CAD, ZNF385C, ZBED3-AS1, NENF, CHD8, AC126763.1, ENSG00000274430, LOC124904642, RASL11A, PHF3, ENSG00000276141, PSMC2, HMGCR,
ENSG00000274605, SIRT5, GPR157, HSPG2, LRRC20, ENSG00000262097, TIAL1, ENSG00000229703, SFI1, MTLN, FMN1, MAP3K12, ZNF444, VIRMA, DRC2, ENSG00000196096, GSK3B-DT, CEP164, STPG2, NALT1, FGGY, MXD1, FAXDC2, RASAL1, PSPC1,
IFI16, ARHGAP9, ZNF227, AL360012.1, TMEM179, ZNF417, GRAMD1C, RAMACL, FBRSL1, RDXP1, TRGV2, MRPS18B, CLDN12, GUSBP5, ZER1, CALD1, MEF2C-AS1, TCFL5, ENSG00000258677, STOM, TFCP2, CHAT, SERPINF2, NDUFS5, TIMM22,
FNDC5, SSH1, ENSG00000253390, FMR1, PRKAR2A-AS1, GCA, ONECUT3, AASDH, LIN28A, C5AR2, CFAP96, ENSG00000257622, DRAM1, PAXBP1, CRACDL, RAC3, POP7, TRANK1, AC022509.3, NIPSNAP2, LYL1, CFAP65, DDHD1-DT, REPS1, SLC46A1,
AL359711.2, MLST8, PLEKHH3, EIF3EP1, ENSG00000270024, ENSG00000227110, KLHDC8B, ASXL2, VPS18, PSMA6, ELK3, POLR3A, MBOAT1, ZDHHC16, AGPAT3, MARVELD1, CRIPT, MMP28, SLC60A2, STXBP5-AS1, CRTC1, CCDC66, POLR3G, FZR1, ENSG00000223986,
UCP2, IKZF4, NXN, PRKG1-AS1, AP000894.4, METTL15, RPGR, BTF3, EFEMP1, AC004882.2, PLA2G6, ENSG00000230091, ARHGAP12, AL133396.2, ENSG00000269118, ENSG00000231703, SACK1F, ENSG00000267179, SEC14L2, ENSG00000282836, FRAS1, AGRP, TRAJ50, HADH, ENSG00000270299,
FUT1, RPS6KA3, ADCY4, RRN3P1, IRF2BP1, IZUMO1, C1QBP, AL138831.1, LINC03034, PROCA1, GATA3, LINC02343, SLC4A11, VIPR1, IL15RA, LSM1, AC095057.2, CTDNEP1, SNCAIP-AS3, TRMT2B, NUP133, LINC01159, P2RY8, BTN2A2, CEBPZ,
APCDD1, ZNF527, TSPAN14, REPS2, TMEM161A, PIGN, EID1, ENSG00000259347, PDCD5, ENSG00000261886, ENSG00000228506, ZNF628, ENSG00000267475, ENSG00000272721, AMDHD2, THTPA, TSHZ1, MIR4787, BPTF, SNX30-DT, ERBB3, Z95114.4, OSM, TNNT3, ENSG00000238166,
UBE2A, MIR199B, ELAVL2, ZDHHC6, MIR4276, GPBP1L1, AZI2, GYPB, GPM6B, LINC01537, ENSG00000253428, EXTL3, ZNHIT1, PHLPP1, RAD23A, KY, MS4A14, NAA10, CACNA1B, C14orf93, HCK, ZNF638, FSTL4, EZR, HAUS2,
ENSG00000224321, ZNF526, CDC37L1, INTS4, SEC1P, RNU2-63P, NMT2, ENSG00000268784, CYP4V2, AL592166.1, PITPNA-AS1, C19orf33, AC006238.1, UTP11, MTMR1, RPL17, SLC9B1, DDX10, ENSG00000227295, ZNF202, HILPDA-AS1, LOC124905258, VPS26B, LOC124900562, ACADM,
ENSG00000255508, ZZEF1, TDRKH-AS1, AC011815.1, CCDC137, MOV10, ENSG00000269680, PWP1, CEP20, BRICD5, POLR3D, SDSL, CLK2, LY6K, CRYZL2P, NT5DC4, HTR7P1, DAAM1, RTKN2, ENSG00000233509, WDFY3-AS2, LOC112268431, PGR, UTP20, ENSG00000278862,
MS4A15, BCAS3, ZNF433, PROS1, PAK2, PREP, SAT2, ENSG00000255432, PPIAP68, FAM86HP, CTSD, KIF3C, SPCS2, TRIM35, SMIM14-DT, YTHDC1, GLYR1, OAS1, GPR141, MAPK7, PINK1, AOX2P, RABGEF1, SLC4A8, NUBPL,
ZNF610, RIC8B, ABHD13, SERPINI1, ENSG00000282718, SMG1P1, EPS15L1, AC092720.1, SLC38A5, LINGO1, HP1BP3, USH1G, SNORA9, LINC03021, MYOM3, ZC3H7A, ZFAND2A, AL138966.2, TOMM20L, RNU6-1187P, RNU7-27P, PRAF2, AC092119.2, LINC02009, MSMO1,
NOTCH2P1, H2BC21, ZNF165, BATF, SNORA24, SF3A3, ENSG00000278957, AL132657.2, LMTK3, FZD5, RBPJ, AC091564.6, CAMTA2, KDM3B, RXRA, NLRP14, TRIM11, LOC375196, DYNLL2-DT, ZNF528-AS1, SH3BGRL, KRT18P61, NET1, TMEM205, SDHAF4,
RNU4-2, PPIE, CHAC1, SGMS1, YRDC, ENSG00000279673, CELF6, PRPF40B, ENSG00000283143, CCDC125, BMP2K-DT, MAML1, SPCS1, FXYD3, RASD1, TRIM36, AP001269.4, INSIG1, RNFT1-DT, VWA2, MBLAC2, ENSG00000277288, ABCB8, AL008726.1, JPT2,
SLC44A3-AS1, CHGB, ENSG00000270562, ENSG00000230731, ZNF362, VSIR, ERMP1, ADNP2, ENSG00000278144, AC012366.1, ESD, GPR108, ANKLE2, AL592494.2, STK11IP, REL-DT, TDRD10, ENSG00000235072, AC093503.1, TNIP1, LOC124902847, CPLX3, ALDH3A1, MT-ND3, MTF2,
C12orf57, HOXC12, BBS9, ZNF367, ATP11C, DAPK3, IGLV3-21, RINT1, PITPNM2, DNAI7, ARL14EP, AC048341.2, ZNF543, RACK1, TUBE1, GSX1, SNORD115-39, RNVU1-14, C14orf119, LRG1, PLPP5, MCM7, ST6GALNAC6, ENSG00000233975, BTF3P14,
SP140, MVD, ENSG00000178882, KIAA0513, MAPK8IP2, PROSER3, CCDC82, COX4I1, APOBEC3C, DAG1, AC008897.2, SDC1, FLI1, BMPR1A, MRI1, CORO1C, IFI30, ENSG00000227803, MIR3939, UBLCP1, AC120498.9, ENSG00000260899, SLC1A2, SPATS2, LINC02166,
RPL7, NUMBL, AC007491.1, LINC02274, AL353801.1, LOC105370532, RUNDC1, UVRAG, ZNF335, CAPN10, CRELD1, ENSG00000269533, AL049780.2, PCBD1, KIAA1217, LHB, MORN3, RNA5SP28, BCL10, ANP32E, UROC1, WBP2, MRPL54, LOC124900414, ENSG00000250159,
RAD51B, RPS6KB2, ALDH1L2, SYCE1, ENSG00000273674, FAM86DP, FO704657.1, ATP23, CD99, CCP110, PKD2, POPDC2, RCHY1, NDUFB2-AS1, ENSG00000269139, TSPOAP1-AS1, SLC25A37, ARL3, ZDHHC14, ENSG00000245526, CNOT11, SMS, RPSA, TNFRSF25, SRPRA,
KMT2A, RETSAT, ENSG00000217372, COQ7, C1GALT1C1, YARS1, ST8SIA6, LPAR5, CCL28, ENSG00000254860, E2F7, CAPS2, EFEMP2, RPL34, APOLTP, SPC25, UPF2, AC005519.1, CSNK2B, CYBA, CLUH, MAML3, DNTTIP2, MARK4, SYCE2,
PDZK1, ISOC2, AC011479.2, SOD1, SLC35F3, POLE3, SLC25A21, ATG3, ENSG00000263620, DHRS2, POU2AF1, AC105020.6, AQP5, LONRF3, ENSG00000271949, NOM1, CISH, NTRK1, ABHD17A, AL645924.1, DNAJC28, ALOXE3, AC010319.5, ZFX-AS1, RPUSD4,
ENSG00000169093, S100A14, FOXP4-AS1, RANBP2, CLTC, EEF1AKMT1, MCF2L, DNAAF4, TTC41P, CAP1P2, FBXL20, ANGEL1, DNAJA1, PEX11B, ENSG00000256906, LCOR, EXOSC1, COMMD3-BMI1, LINC02846, CPD, CEND1, LOC124907725, GLP2R, SLC35D4, AC093010.3,
ZNF746, ERAP1, ENSG00000246263, DGAT2, PRPSAP1, TMEM87B, TFE3, ADAMTS17, UTP18, URM1, CTNND1, FAM222A, ST18, ZNF326, MED15P9, FAHD2A, NOB1, ENSG00000224032, CEP72, CAPN5, BECN1, LAMB2, ENSG00000273167, MIR4661, ALG1L5P,
CSGALNACT2, USP8, CDK12, MIR3128, DNAJC25-GNG10, ENSG00000280303, ARX, ITGAE, ENSG00000277502, SMAD2, PPP2R1B, ENSG00000270177, NUDT14, CCT8, MISFA, ABCC8, RSPRY1, TECPR1, EPGN, NDST2, TGIF1, RAD21, ENSG00000250349, TNRC6A, ENSG00000226819,
KRT7-AS, ZNF575, TASOR2, SNORA17A, GDAP2, NPSR1-AS1, MARS1, RHOA, TIGD7, KAT2B, TMEM168, AC008764.7, FNDC1, ENO1-AS1, PBRM1, UBE2G2, COX15, ZNF280A, SAP30BP, ENSG00000270228, PHOSPHO2, TTPAL, TSPAN10, CUL4A, AFTPH,
CCL16, SCAF8, U2AF1L4, AC004771.3, LCMT1-AS1, PHYKPL, MS4A6A, STX18-AS1, MOB1B, MYO19, MIR194-2HG, AL079307.2, CISD1, YPEL4, C3orf62, ENSG00000268744, TMED4, AC254633.1, ST3GAL4, SPOCK2, ENSG00000236894, C4orf33, AC010997.5, AC112721.2, SHMT2,
ZNF544, TUBGCP4, ENSG00000259031, RANBP17, PRIM1, GOLPH3, CEP83, RXYLT1, ZFP14, ZMPSTE24, TIPE1, LINC00910, DENND2D, C6orf136, DGCR6L, MEA1, LRP1B, RBM26-AS1, OSBPL7, STEEP1, SEMA5A, TLE1-DT, DUSP16, PCDHGA11, NDUFA7,
TWSG1-DT, RPS28, ABCA17P, EMX1, RPL26P13, ZNF618, AL355472.2, IMP3, RPL30P9, SLC35B4, ENSG00000227438, HS1BP3, NAA15, GLIS2, ATF6, NYNRIN, AC020891.1, TCEAL2, KIZ, C5orf15, SEMA3G, ENSG00000270330, AC006547.2, DDX6, FCHO2,
AL020996.1, ZC3HC1, ETV1, TTI1, SLIRP, DDX42, EPS15, EWSAT1, LDHA, RNF34, RWDD2A, AFG2B, ENSG00000283619, IGSF8, DRC10, GOLGB1, RUVBL2, RN7SL116P, RMND1, ZNF738, KIF5B, ZNF639, TANK, PC, ENSG00000234233,
TUBB, AACS, CASP9, PPP1R3F, CSK, MAP2K2, WIPI1, ENSG00000259522, LYRM9, HNRNPA0, MUTYH, ANAPC15, AP000879.2, UBE2K, ZNF473, SRD5A3-AS1, NMUR1, SIGMAR1, AL590705.1, LINC02321, SLC17A8, CDC27, ZNF852, AL157392.3, ANKRD52,
ZFAND1, LMO7, ENSG00000255093, TXNDC15, ENGASE, PATL1, PGLS, CCDC33, UBA5, TMED5, KLHDC4, ABCG2, SMOX, TMEM220-AS1, ENSG00000256591, AC114956.1, AL008718.2, ASCC2, MITF, PIP4P2, MT-TR, AK2, PLK2, ENSG00000256721, OPA3,
ERP44, TRIM38, AF129075.2, CCDC169-SOHLH2, DCAF16, APLP2, SREBF1, PABPC4, LMNB1-DT, BRCA2, RPL36AP14, MPRIP, SLC17A9, PATL1-DT, ENSG00000250938, GLRX5, TADA3, CEP43, ZNF300, AL358876.2, FAM117B, ENSG00000244036, HSD17B10, ERCC6L2, MTSS1,
FBXW8, PYROXD2, RN7SL187P, AP4S1, ENSG00000254427, H3-3B, PRMT2, CNOT1, JAGN1, PHAF1, ENSG00000277524, MTERF2, LZTFL1, AL596094.1, RPL9, HIVEP3, ASIC4, TBX3-AS1, AC073896.4, SCNN1A, RAD54L, LARP1B, C2CD4A, ENSG00000263809, LBR,
S100A13, EP300-AS1, AC105935.1, MRPS15, LINC00870, PPP1R9A, AC135048.2, RRAS2, EIF4E, TM4SF19-AS1, LINC01016, CYP26B1, ENSG00000279672, RAF1, ENSG00000280194, LOC112267969, AC134682.1, NFKBIZ, CCDC122, RPP38-DT, SCG3, HM13, MTND1P15, LINC01485, COL16A1,
GNG12-AS1, AL662844.4, TRAJ2, TRUB2, TOP1, CRACR2A, THNSL1, CAV2, MHENCR, CHSY3, ZNF577, HSP90AA1, ENSG00000224614, KICS2, UGDH-AS1, SVIL-AS1, S100A11, ASPM, RNF44, YY1, ENSG00000228903, TCP11L1, RNF19A, IFIH1, TESC
